inner cell mass cell differentiation
Mus musculus, Gene Ontology annotations

The process in which a relatively unspecialized cell acquires specialized features of an inner cell mass cell.

Identifier: GO:0001826
Parent terms: is a cell differentiation; part of blastocyst formation
Child terms with annotated genes: inner cell mass cell fate commitment (3); inner cell mass cellular morphogenesis (3)
Aspect: biological process
Evidence codes: IMP mutant phenotype

Genes annotated directly (6):
- Ctr9 (CTR9 homolog, Paf1/RNA polymerase II complex component): acts upstream of or within, IMP PMID:24036311
- Hnf1b (HNF1 homeobox B): acts upstream of or within, IMP PMID:10518496
- Nle1 (notchless homolog 1): acts upstream of or within, IMP (occurs in inner cell mass) PMID:16611995
- Nr5a2 (nuclear receptor subfamily 5, group A, member 2): involved in, IMP PMID:38243114; IMP PMID:38386558
- Tet1 (tet methylcytosine dioxygenase 1): acts upstream of or within, IMP PMID:20639862; IMP PMID:21295276 | involved in, IMP PMID:19372391
- Tfap2c (transcription factor AP-2, gamma): involved in, IMP PMID:38243114

Further genes annotated to more specific terms (4):
Sox17 Lats2 Lats1 Prdm14
